# GGUGAUG

Organism: Mus musculus
Source: miEAA, miRBase Seed family mature

microRNAs (1):
- mmu-miR-6900-3p
